# Ovarian_Bayani02_26genes

Organism: Homo sapiens
Source: GeneSigDB
Tissue: Ovarian
Study organism: Human
Platform: Custom cDNA Array
Source paper: PMID 12067990, Table31

Table 3 Distribution of overexpressed and underexpressed genes mapping to chromosomes 3 and 8. Shown are the gene name  symbol  chromosomal location  and expression level results of the gene from the 1.7K3 microarray expression analysis of serous type tum

Genes (15):
CASR, CEBPD, FDFT1, GBE1, HGD, IMPA1, MAP4, MCM4, RPL24, RPL32, SDC2, SST, TGFBR2, VIPR1, ZNF7
